GO term: positive regulation of protein K48-linked ubiquitination
Species: Sus scrofa
Database: Gene Ontology annotations
Description: Any process that activates or increases the frequency, rate or extent of protein K48-linked ubiquitination.
Identifier: GO:1902524
Synonyms: positive regulation of protein K48-linked polyubiquitination; up regulation of protein K48-linked polyubiquitination; up regulation of protein K48-linked ubiquitination; up-regulation of protein K48-linked polyubiquitination; up-regulation of protein K48-linked ubiquitination; upregulation of protein K48-linked polyubiquitination
Parent terms: is a regulation of protein K48-linked ubiquitination; is a positive regulation of protein polyubiquitination
Regulates: positively regulates protein K48-linked ubiquitination
Aspect: biological process
Evidence codes: IEA electronic annotation

Genes annotated directly (1):
- BIRC2 (baculoviral IAP repeat containing 2): involved in, IEA
